hereditary spastic paraplegia 72A
Xenopus laevis, Alliance of Genome Resources disease annotations

A hereditary spastic paraplegia that has material basis in a heterozygous mutation in the REEP2 gene on chromosome 5q31.2.

Identifier: DOID:0110817
Synonyms: autosomal dominant spastic paraplegia type 72; hereditary spastic paraplegia 72; spastic paraplegia 72, autosomal dominant; SPG72
Parent terms: is a autosomal dominant disease; is a hereditary spastic paraplegia
Evidence codes: IEA electronic annotation

Associated genes (2):
- reep2.L (receptor accessory protein 2 L homeolog): implicated via orthology, IEA based on REEP2 (Hsa)
- reep2.S (receptor accessory protein 2 S homeolog): implicated via orthology, IEA based on REEP2 (Hsa)
